# diapedesis (GO:0050904)

Organism: Mus musculus
Source: miEAA, GO Annotations indirect mature

microRNAs (17):
- mmu-let-7b-5p
- mmu-let-7e-5p
- mmu-miR-136-5p
- mmu-miR-181a-5p
- mmu-miR-1941-3p
- mmu-miR-203-3p
- mmu-miR-208a-5p
- mmu-miR-212-5p
- mmu-miR-223-3p
- mmu-miR-26a-5p
- mmu-miR-3108-5p
- mmu-miR-324-3p
- mmu-miR-337-3p
- mmu-miR-338-5p
- mmu-miR-706
- mmu-miR-758-3p
- mmu-miR-9-5p
